Organism: Homo sapiens
Source: Harmonizome dataset HMDB Metabolites of Enzymes
Set type: metabolite
Association: protein-metabolite associations by manual literature curation
Measurement: association by literature curation

Genes (34):
APOA1, APOA4, APOA5, APOB, APOC3, APOE, CD36, CEL, CES1, CETP, CPT1A, CPT1B, CPT2, DGAT1, DGAT2, LIPA, LIPC, LIPE, LIPF, LIPG, LPL, MGLL, MOGAT1, MOGAT2, MOGAT3,
MTTP, P4HB, PLB1, PNLIP, PNLIPRP1, PNLIPRP2, PNPLA3, PNPLA4, SLC27A1

Gene set: TG(18:1(9Z)/22:1(13Z)/20:5(5Z,8Z,11Z,14Z,17Z))
Link: http://www.hmdb.ca/metabolites/HMDB49977
